Organism: Caenorhabditis elegans
Source: WormEnrichr library GO Molecular Function GeneRIF Predicted zscore
Set type: genes predicted for the term from their co-expression with genes already linked to it

Genes (200):
acly-2, acs-13, acs-4, apx-1, bath-40, C01F1.6, C06A1.4, C10G11.6, C14B1.7, C27C12.3, C27D9.1, C50E3.5, car-1, cbd-1, cdc-25.1, cdc-48.1, ced-3, cept-2, cey-2, cey-3, cgh-1, chs-1, cpar-1, cpb-1, cpb-3,
cpg-1, cpg-2, cye-1, cyld-1, cyp-31A2, D1044.6, dab-1, dagl-2, daz-1, deps-1, dgtr-1, dna-2, dock-11, duo-1, ect-2, efa-6, egg-1, egg-2, egg-3, egg-4, egg-5, egg-6, elli-1, F13B12.6, F19B10.5,
F26G1.1, F31F6.1, F31F6.2, F31F6.3, F41H10.3, F43D2.2, F45F2.10, F54E12.2, F55A11.7, F56C9.10, F56C9.6, gfat-1, gfat-2, gla-3, gld-1, gld-3, gld-4, glh-2, gln-5, glp-1, gls-1, gpa-16, gtbp-1, gyg-2, H05L14.2,
hcp-1, him-6, hpo-40, hrde-1, hrpk-1, ife-3, ifet-1, ima-2, inpp-4B, K09E3.7, K11H3.4, K11H3.8, K12D12.5, kca-1, kin-4, larp-5, let-99, lin-36, lin-41, lip-1, lotr-1, M04F3.5, M106.2, maph-1.2, mask-1,
meg-1, memi-1, memi-2, memi-3, mex-1, mex-5, mip-1, mip-2, mre-11, mrp-4, mrp-7, msh-6, nefr-1, nemp-1, nos-1, nos-3, npp-14, npp-7, npp-9, ntl-2.2, num-1, oma-2, oops-1, par-3, parp-1,
perm-1, pgap-1, pipp-4P, plk-2, plk-3, pod-1, pold-1, pqn-20, pqn-59, ptc-1, ptr-2, puf-10, puf-11, puf-3, puf-5, puf-7, puf-8, pup-2, pygl-1, R04D3.3, R07B7.2, R119.1, rad-54.L, rcor-1, rga-3,
rme-2, rmh-1, rnp-8, rpn-1, rskn-1, samp-1, sel-5, sep-1, slfl-5, slmp-1, spe-39, sqv-1, sqv-5, sumv-1, T07C4.3, T09F3.2, T10C6.7, T11G6.5, T19B4.5, T23H2.3, T24D1.3, tbc-2, tbc-20, tcc-1, tpxl-1,
uba-1, ubxn-3, ubxn-6, usp-4, vbh-1, vps-35, W04A8.6, W06B4.1, wago-1, wago-4, wdr-5.3, wee-1.3, wip-1, xnd-1, xpf-1, Y41D4B.4, Y53C12A.11, Y56A3A.16, Y57A10A.31, Y59A8B.21, Y65A5A.2, Y73B3A.1, zif-1, zwl-1, zyg-9

Gene list: kinase activity (GO:0016301)
